non-syndromic X-linked intellectual disability 90
Rattus norvegicus, Rat Genome Database disease ontology annotations

A non-syndromic X-linked intellectual disability characterized by moderate to severe intellectual disability that has material basis in hemizygous mutation in the DLG3 gene on chromosome Xq13.1.

Identifier: DOID:0112041
Synonyms: DLG3-RELATED CONDITION; DLG3-related disorder; INTELLECTUAL DISABILITY, X-LINKED 90; MRX90; XLID90; X-linked intellectual developmental disorder 90
Parent terms: is a non-syndromic X-linked intellectual disability; is a X-linked recessive disease
Evidence codes: ISO sequence orthology

Genes annotated directly (1):
- Dlg3 (discs large MAGUK scaffold protein 3): ISO from OMIM; ISO from ClinVar PMID:25741868
